Organism: Caenorhabditis elegans
Source: WormCat

Genes (14):
- crtc-1 (CREB-regulated transcription coactivator 1 homolog)
- ctbp-1 (C-terminal-binding protein 1)
- cyld-1 (ubiquitinyl hydrolase 1)
- din-1 (Daf-12-interacting protein 1)
- F54E12.2 (Transcription termination factor 2)
- flh-1 (FLYWCH transcription factor 1)
- flh-2 (FLYWCH transcription factor 2)
- flh-3 (FLYWCH transcription factor 3)
- hmg-3 (FACT complex subunit ssrp1-B)
- lsy-22 (STI1 domain-containing protein)
- mafr-1 (Repressor of RNA polymerase III transcription MAF1)
- saeg-2 (Suppressor of activated egl-4 protein 2)
- T13F2.2 (Putative RNA polymerase II transcriptional coactivator)
- trip-4 (TRIP4/RQT4 C2HC5-type zinc finger domain-containing protein)

Category: Transcription: other
